Gene set: PMC10526530__F2
Species: Homo sapiens
Database: Harmonizome dataset PFOCR Pathway Figure Associations 2024
Description: What General Neurologists Should Know about Autoinflammatory Syndromes? (Pathway Figure Optical Character Recognition, )
Study: PMC10526530
Link: https://pfocr.wikipathways.org/figures/PMC10526530__F2.html
Set type: pathway
Association: protein-pathway associations extracted from figures in published literature
Measurement: association by literature curation

Genes (12):
CAPS, CASP1, CGAS, IL10, IL18, MVK, NLRP3, NOD2, OTULIN, PSTPIP1, SMS, TREX1
